# outer membrane

Organism: Candida dubliniensis CD36
Source: Gene Ontology annotations
Aspect: cellular component
Evidence codes: IEA electronic annotation

The external membrane of Gram-negative bacteria or certain organelles such as mitochondria and chloroplasts; freely permeable to most ions and metabolites.

Genes annotated directly (2):
- SAM50 (SAM complex subunit): located in, IEA
- RCT1 (Rct1p): located in, IEA

Further genes annotated to more specific terms (2):
TOM40 CD36_01370

Identifier: GO:0019867
Parent terms: is a membrane
Child terms with annotated genes: organelle outer membrane (2)
